# negative regulation of nuclear division

Organism: Homo sapiens
Source: Harmonizome dataset GO Biological Process Annotations 2015
Set type: biological process

Any process that stops, prevents, or reduces the frequency, rate or extent of nuclear division, the partitioning of the nucleus and its genetic information. (Gene Ontology, GO_0051784)

Genes (56):
ANAPC1, ANAPC10, ANAPC11, ANAPC2, ANAPC4, ANAPC5, ANAPC7, APC, ATM, AURKAIP1, BMP4, BMP7, BUB1, BUB1B, BUB3, CDC16, CDC20, CDC23, CDC26, CDC27, CENPF, CHEK1, CSNK2A1, CSNK2A2, DMRT1,
FBXO43, FBXO5, FGFR2, FGFR3, HORMAD1, KLHL22, LIF, MAD1L1, MAD2L1, MAD2L2, MSH2, MTBP, NANOS2, NME6, OSM, PLK1, PRKAR1A, PSMG2, RAD1, RGCC, RPS6KA2, STIL, TEX14, TOM1L1, TOM1L2,
TPR, TTK, UBE2C, UBE2D1, UBE2E1, ZNF207

Link: http://amigo.geneontology.org/amigo/term/GO:0051784
